Organism: Homo sapiens
Source: GenCC gene-disease validity submissions

Genes (1):
- DYSF (dysferlin): strong (autosomal recessive, Labcorp Genetics (formerly Invitae)) PMID:17698709 PMID:25591676; supportive (autosomal recessive, Orphanet) PMID:19493611

Disease: distal myopathy with anterior tibial onset
Identifier: MONDO:0011721
